PMC3193436__F1
Homo sapiens, Harmonizome dataset PFOCR Pathway Figure Associations 2024

Model describing the proposed role of Rap1GAP in the control of GDNF-induced Ret signaling (Pathway Figure Optical Character Recognition, )

Study: PMC3193436
Link: https://pfocr.wikipathways.org/figures/PMC3193436__F1.html
Set type: pathway
Association: protein-pathway associations extracted from figures in published literature
Measurement: association by literature curation

Genes (9):
- VAV2 (vav guanine nucleotide exchange factor 2)
- DOK4 (docking protein 4)
- TIAM1 (TIAM Rac1 associated GEF 1)
- RET (ret proto-oncogene)
- GDNF (glial cell derived neurotrophic factor)
- RAC1 (Rac family small GTPase 1)
- RAP1GAP (RAP1 GTPase activating protein)
- GFRA1 (GDNF family receptor alpha 1)
- CDC42 (cell division cycle 42)
